GO term: acetyl-CoA transmembrane transporter activity
Species: Dictyostelium discoideum
Database: Gene Ontology annotations
Description: Enables the transfer of acetyl-CoA from one side of a membrane to the other. Acetyl-CoA is a derivative of coenzyme A in which the sulfhydryl group is acetylated; it is a metabolite derived from several pathways (e.g. glycolysis, fatty acid oxidation, amino-acid catabolism) and is further metabolized by the tricarboxylic acid cycle. It is a key intermediate in lipid and terpenoid biosynthesis.
Identifier: GO:0008521
Parent terms: is a organophosphate ester transmembrane transporter activity; is a nucleobase-containing compound transmembrane transporter activity; is a sulfur compound transmembrane transporter activity
Aspect: molecular function
Evidence codes: IBA biological aspect of ancestor; IEA electronic annotation

Genes annotated directly (1):
- DDB_G0278059 (hypothetical protein): enables, IEA; IBA
